Organism: Homo sapiens
Source: Harmonizome dataset HuGE Navigator Gene-Phenotype Associations
Set type: phenotype
Association: gene-phenotype associations by automated GWAS curation
Measurement: genetic association by text-mining

Genes (20):
ABO, ACE, APOB, APOE, CYP2C9, F12, F13A1, F2, F5, FGB, GRK6, HRG, ITGB3, KLKB1, KNG1, MTHFR, SERPINE1, SLC19A2, THBD, VKORC1

Gene list: Blood Coagulation Disorders, Inherited
